microRNA set: negative regulation of viral-induced cytoplasmic pattern recognition receptor signaling pathway (GO:0039532)
Species: Homo sapiens
Database: miEAA, GO Annotations indirect mature

microRNAs (80):
hsa-miR-371b-5p, hsa-miR-373-5p, hsa-miR-4731-5p, hsa-miR-520c-3p, hsa-miR-519d-3p, hsa-miR-106b-5p, hsa-miR-372-3p, hsa-miR-5696, hsa-miR-4284, hsa-miR-132-3p, hsa-miR-17-5p, hsa-miR-3944-5p, hsa-miR-4666a-5p, hsa-miR-8068, hsa-miR-345-5p, hsa-miR-616-5p, hsa-miR-371a-5p, hsa-miR-301b-5p, hsa-miR-579-3p, hsa-miR-496, hsa-miR-6506-5p, hsa-miR-331-5p, hsa-miR-3690, hsa-miR-520b-3p, hsa-miR-520g-3p,
hsa-miR-106a-5p, hsa-miR-7849-3p, hsa-miR-1304-3p, hsa-miR-619-5p, hsa-miR-664b-3p, hsa-miR-144-3p, hsa-miR-484, hsa-miR-373-3p, hsa-miR-4695-3p, hsa-miR-1307-3p, hsa-miR-520d-3p, hsa-miR-4638-5p, hsa-miR-3973, hsa-miR-4729, hsa-miR-145-5p, hsa-miR-302c-3p, hsa-miR-93-5p, hsa-miR-372-5p, hsa-miR-4678, hsa-miR-4254, hsa-miR-6877-3p, hsa-miR-526b-3p, hsa-miR-520h, hsa-miR-3682-5p, hsa-miR-6819-3p,
hsa-miR-5087, hsa-miR-298, hsa-miR-3689d, hsa-miR-4464, hsa-miR-302e, hsa-miR-301a-5p, hsa-miR-520a-3p, hsa-miR-128-3p, hsa-miR-302b-3p, hsa-miR-4772-3p, hsa-miR-4707-3p, hsa-miR-302d-3p, hsa-miR-124-3p, hsa-miR-376c-3p, hsa-miR-3665, hsa-miR-143-5p, hsa-miR-142-3p, hsa-miR-520e-3p, hsa-miR-3650, hsa-miR-4748, hsa-miR-302a-3p, hsa-miR-16-1-3p, hsa-miR-5589-5p, hsa-miR-20a-5p, hsa-miR-512-3p,
hsa-miR-5089-5p, hsa-miR-20b-5p, hsa-miR-6890-3p, hsa-miR-657, hsa-miR-6741-3p
